Disease: amelogenesis imperfecta type 3C
Species: Homo sapiens
Database: Rat Genome Database disease ontology annotations
Description: An amelogenesis imperfecta type 3 that is characterized by hypocalcified enamel in both the primary and secondary dentition and that has material basis in homozygous mutation in the RELT gene on chromosome 11q13.
Identifier: DOID:0111722
Synonyms: AI3C; amelogenesis imperfecta, hypocalcification type, autosomal recessive; amelogenesis imperfecta type IIIC; RELT-RELATED CONDITION
Parent terms: is a autosomal recessive disease; is a amelogenesis imperfecta type 3
Evidence codes: IAGP association of genotype and phenotype; ISS sequence or structural similarity

Genes annotated directly (1):
- RELT (RELT TNF receptor): IAGP from ClinVar; IAGP from OMIM; IAGP from ClinVar PMID:25741868; 2 more
